Term: 3-methylcrotonyl-CoA carboxylase deficiency
Species: Homo sapiens
Database: DISEASES (Jensen lab), knowledge channel; confidence from 1 to 5
Description: An amino acid metabolic disorder that is classified by inadequate levels of the enzyme 3-methylcrotonyl-CoA carboxylase that helps break down proteins containing the amino acid leucine. This disease has symptom muscular hypotonia (weak muscle tone), has symptom muscular atrophy, has symptom feeding difficulties, has symptom recurrent episodes of vomiting and diarrhea, and has symptom lethargy.
Identifier: DOID:0050710
Synonyms: 3-MCC deficiency; 3MCC deficiency; 3-methylcrotonyl-Coenzyme A carboxylase deficiency; 3-Methylcrotonylglycinuria; BMCC deficiency; Deficiency of Methylcrotonoyl-Coa Carboxylase
Parent terms: is a autosomal recessive disease; is a muscle tissue disease; is a urea cycle disorder

Genes annotated directly (2):
- MCCC1 (methylcrotonyl-CoA carboxylase subunit 1): confidence 5, MedlinePlus
- MCCC2 (methylcrotonyl-CoA carboxylase subunit 2): confidence 5, MedlinePlus
